Set: RPS6KA5
Organism: Homo sapiens
Source: Enrichr library KEA 2015
Set type: substrates of a kinase
Resource: http://amp.pharm.mssm.edu/Enrichr

Genes (25):
- ATF1 (activating transcription factor 1)
- BAD (BCL2 associated agonist of cell death)
- C9orf78 (chromosome 9 open reading frame 78)
- CREB1 (cAMP responsive element binding protein 1)
- EIF4EBP1 (eukaryotic translation initiation factor 4E binding protein 1)
- ELK1 (ETS transcription factor ELK1)
- ETV1 (ETS variant transcription factor 1)
- H2AC13 (H2A clustered histone 13)
- H2AC17 (H2A clustered histone 17)
- H2AC25 (H2A clustered histone 25)
- H2AC4 (H2A clustered histone 4)
- H3-3B (H3.3 histone B)
- H3-4 (H3.4 histone, cluster member)
- H3C1 (H3 clustered histone 1)
- HMGN1 (high mobility group nucleosome binding domain 1)
- NR4A1 (nuclear receptor subfamily 4 group A member 1)
- PLA2G4A (phospholipase A2 group IVA)
- RELA (RELA proto-oncogene, NF-kB subunit)
- RPS6KA5 (ribosomal protein S6 kinase A5)
- SRF (serum response factor)
- STAT1 (signal transducer and activator of transcription 1)
- STAT3 (signal transducer and activator of transcription 3)
- STK11 (serine/threonine kinase 11)
- TH (tyrosine hydroxylase)
- WNK1 (WNK lysine deficient protein kinase 1)
